Organism: Homo sapiens
Source: Probes & Drugs

Targets (8):
- HSP90AA1 (heat shock protein 90 alpha family class A member 1): biochemical pActivity 5.71
- KMT2A (lysine methyltransferase 2A): biochemical pActivity 5.28
- MAPT (microtubule associated protein tau): biochemical pActivity 5.7
- MEN1 (menin 1): biochemical pActivity 5.28
- NPC1 (NPC intracellular cholesterol transporter 1): biochemical pActivity 5.45
- PF3D7_1443900: biochemical pActivity 4.92
- RAB9A (RAB9A, member RAS oncogene family): biochemical pActivity 5.65
- RORC (RAR related orphan receptor C): biochemical pActivity 5.85

Compound: NSC367416
